Organism: Homo sapiens
Source: Harmonizome dataset HMDB Metabolites of Enzymes
Set type: metabolite
Association: protein-metabolite associations by manual literature curation
Measurement: association by literature curation

Genes (34):
APOA5 LIPA LIPG MOGAT1 APOE PNPLA3 MGLL CES1 PNLIPRP1 LIPF PLB1 SLC27A1 LIPC LPL CPT1A P4HB DGAT2 MOGAT2 LIPE CPT2 PNLIPRP2 CPT1B APOB APOC3 CEL
CD36 MOGAT3 APOA1 MTTP DGAT1 PNLIP CETP APOA4 PNPLA4

Gene set: TG(20:2n6/o-18:0/20:4(8Z,11Z,14Z,17Z))
Link: http://www.hmdb.ca/metabolites/HMDB53649
